GO term: clathrin heavy chain binding
Species: Canis lupus familiaris
Database: Gene Ontology annotations
Description: Binding to a clathrin heavy chain.
Identifier: GO:0032050
Parent terms: is a clathrin binding
Aspect: molecular function
Evidence codes: IBA biological aspect of ancestor; IEA electronic annotation

Genes annotated directly (2):
- CLTA (clathrin light chain A): enables, IBA; IEA
- SNAP91 (synaptosome associated protein 91): enables, IBA; IEA

Genes annotated directly: enables, IEA (5):
CLTB GPR107 LMBRD1 LRP1 PICALM
